# Neonatal Hemochromatosis

Organism: Rattus norvegicus
Source: Rat Genome Database disease ontology annotations
Evidence codes: ISO sequence orthology

Genes annotated directly (4):
- Bmp6 (bone morphogenetic protein 6): ISO from ClinVar PMID:25741868
- Smc1a (structural maintenance of chromosomes 1A): ISO from ClinVar PMID:25741868
- Stat1 (signal transducer and activator of transcription 1): ISO from ClinVar PMID:28492532
- Scn2a (sodium voltage-gated channel alpha subunit 2): ISO from ClinVar PMID:28492532

Identifier: DOID:9002865
Synonyms: congenital alloimmune hepatitis; idiopathic neonatal hemochromatosis; NH; NHC
Parent terms: is a hemochromatosis
